Relations of Homo sapiens HFE in curated interaction databases, through Pathway Commons

HFE interacts with ABCA2 (BioGRID) [PMID 33961781]; ADAM10 (BioGRID) [PMID 33961781]; ADAM22 (BioGRID) [PMID 33961781]; ADAMTS2 (BioGRID) [PMID 33961781]; ALG5 (BioGRID) [PMID 33961781]; APOM (BioGRID) [PMID 33961781]; ASIC4 (BioGRID) [PMID 33961781]; ATP2A3 (BioGRID) [PMID 33961781]; B2M (BIND/IntAct/DIP/BioGRID) [PMID 9546397, 10638746, 15965644, 20133674, 20618438, 33961781]; B3GALT4 (BioGRID) [PMID 33961781]; B3GNT3 (BioGRID) [PMID 33961781]; B4GALT7 (BioGRID) [PMID 33961781]; BRICD5 (BioGRID) [PMID 33961781]; BTN2A2 (BioGRID) [PMID 33961781]; C1orf43 (BioGRID) [PMID 33961781]; CANT1 (BioGRID) [PMID 33961781]; CCPG1 (BioGRID) [PMID 33961781]; CD1A (BioGRID) [PMID 33961781]; CD55 (BioGRID) [PMID 33961781]; CGRRF1 (BioGRID) [PMID 33961781]; CHST7 (BioGRID) [PMID 33961781]; CNNM1 (BioGRID) [PMID 33961781]; CNTNAP3 (BioGRID) [PMID 33961781]; CTSG (BioGRID) [PMID 33961781]; CYB5D2 (BioGRID) [PMID 33961781].
HFE interacts with DAG1 (BioGRID) [PMID 33961781]; DHFR2 (BioGRID) [PMID 33961781]; DIPK1A (BioGRID) [PMID 33961781]; DIPK2A (BioGRID) [PMID 33961781]; ECEL1 (BioGRID) [PMID 33961781]; EGFR (BioGRID) [PMID 33961781]; EIF2AK3 (BioGRID) [PMID 33961781]; ENTPD2 (BioGRID) [PMID 33961781]; ENTPD4 (BioGRID) [PMID 33961781]; ENTREP3 (BioGRID) [PMID 33961781]; FAM131B (BioGRID) [PMID 33961781]; FCGRT (BioGRID) [PMID 33961781]; FKBP14 (BioGRID) [PMID 33961781]; FTH1 (DIP) [PMID 20133674]; FUT1 (BioGRID) [PMID 33961781]; FUT4 (BioGRID) [PMID 33961781]; GALNT2 (BioGRID) [PMID 33961781]; GAS6 (BioGRID) [PMID 33961781]; GCNT1 (BioGRID) [PMID 33961781]; GLCE (BioGRID) [PMID 33961781]; GLRB (BioGRID) [PMID 33961781]; GPX8 (BioGRID) [PMID 33961781]; HLA-C (BioGRID) [PMID 33961781]; HLA-DPB1 (BioGRID) [PMID 33961781]; HLA-DRB3 (BioGRID) [PMID 33961781].
HFE interacts with HS6ST1 (BioGRID) [PMID 33961781]; HSPA5 (IntAct) [PMID 20618438]; ICAM2 (BioGRID) [PMID 33961781]; ICAM4 (BioGRID) [PMID 33961781]; ITGA6 (BioGRID) [PMID 33961781]; KCNJ8 (BioGRID) [PMID 33961781]; LIFR (BioGRID) [PMID 33961781]; LMF2 (BioGRID) [PMID 33961781]; LRP12 (BioGRID) [PMID 33961781]; LSR (BioGRID) [PMID 33961781]; LYZL1 (BioGRID) [PMID 33961781]; MR1 (BioGRID) [PMID 33961781]; NECTIN3 (BioGRID) [PMID 33961781]; NETO2 (BioGRID) [PMID 33961781]; NMU (BioGRID) [PMID 33961781]; NXPE3 (BioGRID) [PMID 33961781]; P2RX2 (BioGRID) [PMID 33961781]; PDF (BioGRID) [PMID 33961781]; PLXNA2 (BioGRID) [PMID 33961781]; PNPLA6 (BioGRID) [PMID 33961781]; PODXL (BioGRID) [PMID 33961781]; POM121 (BioGRID) [PMID 33961781]; POM121C (BioGRID) [PMID 33961781]; POMT1 (BioGRID) [PMID 33961781]; POP4 (BioGRID) [PMID 33961781].
HFE interacts with PRG2 (BioGRID) [PMID 33961781]; PTGFRN (BioGRID) [PMID 33961781]; PTPRK (BioGRID) [PMID 33961781]; PTPRN (BioGRID) [PMID 33961781]; PTPRU (BioGRID) [PMID 33961781]; PXYLP1 (BioGRID) [PMID 33961781]; RAD21 (BioGRID) [PMID 33961781]; RLN1 (BioGRID) [PMID 33961781]; RNF128 (BioGRID) [PMID 33961781]; RNF149 (BioGRID) [PMID 33961781]; RNF167 (BioGRID) [PMID 33961781]; RPL23 (BioGRID) [PMID 33961781]; RPS27A (DIP) [PMID 20805500]; SAMD1 (BioGRID) [PMID 33961781]; SDF2L1 (BioGRID) [PMID 33961781]; SEMA6A (BioGRID) [PMID 33961781]; SENP5 (BioGRID) [PMID 33961781]; SFTPC (BioGRID) [PMID 33961781]; SLC27A6 (BioGRID) [PMID 33961781]; SLC38A10 (BioGRID) [PMID 33961781]; SMPDL3B (BioGRID) [PMID 33961781]; SQSTM1 (BioGRID) [PMID 33961781]; ST3GAL4 (BioGRID) [PMID 33961781]; ST6GALNAC3 (BioGRID) [PMID 33961781]; ST6GALNAC4 (BioGRID) [PMID 33961781].
HFE interacts with ST8SIA3 (BioGRID) [PMID 33961781]; SUPT7L (BioGRID) [PMID 33961781]; SYVN1 (BioGRID) [PMID 21245296]; TAF5L (BioGRID) [PMID 33961781]; TAF9B (BioGRID) [PMID 33961781]; TAPBP (BioGRID) [PMID 33961781]; TF (IntAct) [PMID 20618438]; TFR2 (HPRD) [PMID 9465039]; TFRC (BIND/IntAct/DIP/BioGRID/HPRD) [PMID 9465039, 9546397, 10638746, 11027676, 14691533, 15965644 and 2 more]; TGOLN2 (BioGRID) [PMID 35696571]; THEM6 (BioGRID) [PMID 33961781]; TMEM106A (BioGRID) [PMID 33961781]; TMEM199 (BioGRID) [PMID 33961781]; TMEM219 (BioGRID) [PMID 33961781]; TMEM59L (BioGRID) [PMID 33961781]; TMEM87B (BioGRID) [PMID 33961781]; TUSC3 (BioGRID) [PMID 33961781]; TYW1B (BioGRID) [PMID 33961781]; UBA52 (DIP) [PMID 20805500]; UBB (DIP) [PMID 20805500]; UBC (IntAct/DIP) [PMID 20805500]; UGT3A2 (BioGRID) [PMID 33961781]; VANGL2 (BioGRID) [PMID 33961781].